Organism: Homo sapiens
Source: GTRD 20.06 (part 7 of 7)
Method: at least one ChIP-seq meta-cluster of the factor in the promoter, -1000 to +100 bp from the transcription start site

Bound genes, continued:
RN7SL2, ENSG00000219928, LRRC37B, HSPA5-DT, RCN2, GEMIN8, RAB14, ZNF83, ENSG00000215102, VARS2, LOC127814295, ENSG00000257246, TTI1, SNORD93, TIAM2, FAM229B, ENSG00000276210, AC027020.2, SLC35E3, SORCS1, CAPRIN2, CNOT8, TPM3P9, AGAP1, KCNC1,
GPATCH8, ADCK1, PPM1N, BCL7B, ATP2A2, ENSG00000259695, TMCO1, ENSG00000225463, TMEM256P2, ENSG00000217314, PCDHGA11, TBX22, FCRL5, GEMIN6, LINC01738, PIGT, GRM1, ENSG00000204894, PPT2, ENSG00000256937, RDX, ENSG00000261553, LOC100419859, REELD1, RNU6-1094P,
USP21, ENSG00000281469, ENSG00000261702, MUCL3, ENSG00000280148, VPS51P18, JTBP1, EBAG9P1, POU6F2-AS1, ELN, CDCA3, ENSG00000212789, ANKRD7, SNRPD2, CFHR5, F11R, POLR3A, NDUFC2-KCTD14, ENSG00000258592, ENSG00000278939, THOC3, TSHR, OR4S1, ENSG00000259898, VPS51P19,
CARD8, DRG1, ENSG00000226465, RBBP5, ENSG00000244286, ENSG00000261071, AC104184.1, INO80B-WBP1, MRPS18B, RNU4ATAC, TAS2R6P, ENSG00000254441, SAT1, ENSG00000274481, PTPRU, RAB40B, ZNF75A, PA2G4, PRELID1P1, TPBGL, HERC4, ENSG00000231461, MED30, EHF, ENSG00000239524,
CRYBG2, FSD1L, ZNF23, LINC01359, SLC38A5, ENSG00000254223, ENSG00000247228, MPZL3, RPS15AP7, WHSC1L2P, RNU6-1165P, ELF4, ATP8B5P, ARHGEF12, TREX1, ENSG00000258570, ENSG00000270652, SNHG8, SP140, NDUFB5, ASXL3, CHD1L, SIRAL1, NOX5, ENSG00000258636,
CNOT12, AL157414.2, PLK2, LRRC37A17P, PRR7, PMEL, STEAP1, AL033381.2, RNU6-456P, AL353770.3, DLGAP1-AS6, PCGF1, RPS15P2, RPL32P18, ENSG00000229473, MIR6737, TRPV3, SELENOW, C21orf58, RPL23P11, ZNF2, ANKRD62, TMEM126A, NR4A1, MYO9B,
ENSG00000255726, ENSG00000168129, YWHAB, PCMTD2, FAM3C, THNSL1, LINC03223, FOXN3, LRSAM1, AASS, MIB2, CLIP4, TICAM1, ENSG00000257954, ENSG00000271109, AP005202.2, ZNF572, LINC03126, AOX2P, ENSG00000245322, PHLPP2, ENSG00000213118, NVL, CD72, ANAPC4,
QSOX2, PLOD3, ENSG00000237653, AC010542.2, ENSG00000234200, ENSG00000267597, ENSG00000224647, SLC30A5, C9orf72, ERV3-1, ENSG00000180221, AC073046.1, ZNF782, ZNF652-AS1, AC091271.1, SETD9, ICAM3, ENSG00000259546, HSP90B2P, KRT18P2, ENSG00000236244, SLC29A2, AL160408.4, ADAM23, TOPBP1,
PRCPP1, ENSG00000230695, ROR2, EFTUD2, AL691459.1, CTXN2, DNAJC10, ABCG4, ENSG00000226693, RNA5S12, IGSF9B, ARHGAP40, MTND5P1, PPP2R2D, PPP2R1B, SLC2A11, ENSG00000283040, TICRR, PTP4A2, ANKRD42, PCNA, RNASE11, LINC02733, SLC67A1-AS, ENSG00000244239,
LHFPL3-AS1, DMKN, ENSG00000259565, TUBB1, LMF1, RPL23AP5, ADIPOQ, LINC00707, OPALIN, MIR5003, IRAK1BP1, ARFRP1, ENSG00000213128, MSANTD2P1, SPRED2, TRAPPC14, ILK, CBX8, SEPHS1, SRSF9, ENSG00000253382, WDR54, ENSG00000211678, AP001922.3, COX5BP2,
IMMTP1, AL355472.2, FTH1P10, RPS15P1, ENSG00000224764, MPHOSPH10P1, DLG5, ENSG00000279076, BUD13-DT, SPSB1, ENSG00000226014, DECR1, PLEKHG5, RPL21P92, H2AC2P, ARL1, JUND, ACAD8, LINC03234, LOC100507250, TLL1, CCKBR, MIR598, RN7SL520P, ENSG00000258477,
SLC20A2, FFAR2, CETP, EVA1CP6, ENSG00000224466, LPCAT4, RNU1-55P, UBE2Z, ENSG00000233797, MIR4443, ENSG00000260405, RBM33, PTPN14, PTMAP5, ANKRD44, RASSF8, ZMYM4, ALG1L8P, IGHV7-56, RPS2P24, CCDC152, NGLY1, TMEM92, TMEM183A, TCTN1,
ENSG00000213391, AMZ2P1, AC125257.1, SREK1IP1, BOLA3, SIKE1, RPS15AP8, TMEM198B, URGCP, SPACA6, ENSG00000234338, ENSG00000260565, PSTPIP1, ENSG00000272779, ZNF573, FLII, ENSG00000227370, SRP68P1, SYDE2, CHMP1B, DOK4, LINC01549, ENSG00000269471, ENSG00000227313, HEBP2P1,
RPS12P9, TBC1D2B, RNU6-884P, SLIT2, MRPS30-DT, CCDC43, KRT18P16, CHRNA9, ENSG00000271064, RNA5SP349, ENSG00000227728, TSSK4, APOM, MARS1, CUTA, PRKAA1, PLCXD2, WLS, ENSG00000234658, MIR5189, FLYWCH2, MIR548P, UBXN8, NFKBID, TAF2,
KIF25, ABHD14A, STXBP2, RNU6-993P, PAIP2B, CCDC180, GLUL, ISG20L2, KIF21A, FBXW10B, LETM2, SLC35D3, AL133387.1, PCDHGB4, INTS13, CADM1, GTF3C6, NSMF, ENSG00000278863, ENSG00000279444, AC136475.4, SLC4A2, RCSD1, MIS12, THOP1,
LOC283038, ANP32B, AC064805.1, ETS1, ACTN1, JUNB, ZSCAN5B, NAV2-AS3, FAM47B, HAAO, HOOK3, RSL24D1, ANKRD9, CCDC3, XKR9, MGLL, FKTN, CXADR, AC090377.1, HCAR1, RPL7AP37, SLC39A9, NEMF, HCG9, FARP1,
MGAT4A, ANKRD53, LINC03002, KAT6A, PDCL, ENSG00000261227, ZNF321P, AC122710.2, PRKACG, LRPPRC, CLPSL2, ENSG00000226036, GPRASP3, KRTAP20-2, SPAG17, RIN3, TRIP12, HSD17B3, PYGO1, RNU6-1009P, ARAP2, LARP4, MRC2, AC008759.2, AC013472.2,
AL133355.1, CADM2, WTAP, ZNF84, ELF3, UTP20, MEIOB, KLHDC2, NOL10, RPL30P1, PSMA6, ARHGEF7, HARS1, ENSG00000226856, MIR648, ENSG00000224061, ZNF767P, AL121672.1, PABIR3, AC068254.1, ARID3B, TMPRSS9, HEATR1, RMST, NIFKP8,
PLCZ1, RNU6-767P, TOR1AIP1, AC010907.2, RN7SL319P, RPAP3, ATP5MK, SDHAP2, CCNC, SGCA, AC004477.2, KRT18P42, AC133065.1, USP46, CCDC127, ENSG00000281348, ENSG00000238275, HSPA8, ENSG00000215263, ENSG00000204422, ENSG00000249283, BET1, FAM25EP, ADAMTS16-DT, RPL10AP9,
ACAT2, NADSYN1, ENSG00000253172, PSENEN, AC091965.1, ENSG00000227543, ENSG00000273171, C1GALT1C1L, RPL23AP51, ENSG00000228814, GRM5, LINC01807, AC080013.6, KIAA1671, HARBI1, SURF2, AC005920.1, FLJ33534, GSDME, RNU6-430P, WASHC5, PITX2, MTDHP3, BMPER, CYFIP2,
PIK3R5, REEP3, DPH5, CCNT2, ENSG00000245526, PLXNB1, UFD1, MTRES1P2, CLDN11, ENSG00000277971, AC022726.2, C16orf89, ENSG00000241353, PCTP, NUAK1, TBK1, C14orf93, ATG13, AL353747.2, OR11L1, NME7, SMARCAD1, CELF2, VAT1, ENSG00000235888,
ZNF524, RNF19A, KRT8P10, ENSG00000200312, CLMN, ENSG00000235463, PRR11, RALY, ENSG00000243766, DENND5B-AS1, RYR2, TUBG2, ENSG00000217241, RBM43, LINC02470, RBMS3-AS3, ENSG00000277511, MRPL37, STAC2, AL589843.1, AC239803.1, OSER1-DT, ENSG00000279931, ANO9, ENSG00000178458,
ARHGAP22, ENSG00000228917, RNU6-312P, ENSG00000281548, EGLN2, CD300LF, SRSF5, APRG1, ENSG00000141858, OR4D5, AL158151.2, ZNF532, ENSG00000226239, ENSG00000274562, ENSG00000227203, ENSG00000244301, CRYBA2, LOC105371508, RINT1, ZNF18, NEK10, CPQ, LOC107986777, RNF169, AADAT,
SASS6, HEY2-AS1, UBAP2L, DPH5-DT, CYP4A27P, ENSG00000244171, TDP1, ENSG00000261147, OSGEP, MIR4757, C2CD3, PSMA8, EYA2, LINC01020, MIR4267, ENSG00000250105, B3GNT5, CCDC200, AC084824.3, PTRH2, TPCN1, AGBL4-AS1, ENSG00000259707, ZNF691-DT, AC008738.1,
LYRM4-AS1, LOC105372209, FOXB1, DPY19L4, RNU6-1206P, POFUT1, ENSG00000279759, ENSG00000258427, NMD3, ENSG00000258805, WDR72, ENSG00000233155, ENSG00000229785, DDB2, GBX1, MIXL1, ARHGEF39, AGPAT4, AC006065.4, SLC9C1, PIGB, AC092067.1, LINC00426, ENSG00000251484, PRRG4,
MGAT1, DEFA11P, ATP2B2, AC104964.2, ENSG00000270532, NSUN6, LY86, GNG3, XRCC5, ENSG00000253173, BEST2, BPIFB6, IQGAP1, TCF7, YKT6, SPATA3, CST5, TCP1P3, ENSG00000242147, KRTAP19-4, HSPA4L, AC019131.1, RNU6-141P, AC073342.2, ENSG00000176912,
NOS3, DMXL1, ENSG00000279629, NOSIP, GEMIN2, SLC35H1, ENSG00000232065, ENSG00000225807, MIR8078, SLAMF9, KCNQ5, WDR62, AGPAT4-IT1, LINC02539, AC009053.2, ABHD10, AL133304.3, RANBP1, FXYD6, AC009686.2, ENSG00000226967, ENSG00000234336, ENSG00000230271, ZNF225, GTPBP4,
WNT2, SPIRE2, RHEB, ENSG00000202249, HNRNPA3P10, TMEM114, RMDN3, ECH1, TEX15, INPP5A, TMC7, ENSG00000228174, RN7SL481P, ZNF300P1, CPNE2, PBLD, ZNF462, MRPS18C, SLC25A1P5, RIOK1, CD55, RPS6KA1, LOC105371240, AC013564.1, ATP6V1H,
MIR1343, HMGCL, ENSG00000234043, CBR4, ENSG00000185607, FOXC1, SLC25A48, ZCCHC12, DNAJC17, ENSG00000226677, TUBGCP2, ENSG00000259555, ENSG00000206168, RBM15, AC005544.1, BTBD3, FAHD2A, ATXN7, ZNF337-AS1, AC079148.1, DGCR8, ENSG00000227514, LTF, PPIL1, AC087501.4,
ENSG00000224410, YAE1-DT, STAG3L4, ENSG00000276496, RBM8A, ENSG00000226683, ENSG00000231802, ENSG00000264138, LOC645266, CTNNA1, LOC100287856, MAP3K20-AS1, LOC100419851, MARF1, FHOD3, SRP68, ENSG00000268510, NEURL4, CLSPN, LOC101927608, ENSG00000172974, CDK5RAP2, EOLA1-DT, ENSG00000250770, ENSG00000215440,
BMAL1, ZNF563, ENSG00000229388, RELB, WDFY4, DLGAP1, ENSG00000257635, RPS12P31, ENSG00000272931, CDCA7L, UBE2S, DENND6B, HERPUD2-AS1, KMT5A, LRRC2, PINK1-AS, KCNH5, FOXP1, GAB2, RNA5SP80, PARD6B, SLCO2B1, AGFG1, ENSG00000267858, LHX9,
GLB1L, SRC, AC020928.2, TRMT44, RNF144A, GIP, MTHFSD, USP16, ENSG00000202260, HOXB7, ENSG00000226055, MARCHF10-DT, RNU6-340P, ENSG00000281501, ENSG00000215546, LOC105369515, ATR, NPM2, RPL21P95, C19orf53, SPRYD3, ENSG00000232334, R3HDML, RAD51B, ENSG00000251196,
ENSG00000267552, KRT18P67, GRHL3, ENSG00000213050, UQCC6, ENSG00000227538, DQX1, ENSG00000250214, LY86-AS1, SNORA59A, TRBJ1-1, LOC101928733, NCAPD3, GFM2, AC012615.4, LOC105378044, RN7SL357P, FBXL9P, ENSG00000270987, RNU2-65P, IREB2, AL591895.1, SSR2, WARS2-AS1, ENSG00000250115,
RPL12P12, LONRF1, CAMTA1, LINC00479, JUP, DNAH6, KRT17P6, ENSG00000254265, BTN2A2, LOC105375556, H4C6, TMC6, ENSG00000224908, GYS1, MIR4706, SRRM2-AS1, NCKAP5-AS2, ENSG00000257376, ETV7, LOC124904403, TMEM38A, ENSG00000144455, P4HA3, ZNF506, RNA5SP478,
AL161937.1, MIR148B, ENSG00000224816, ALDH1L1, DNMT1, NSL1, NRG3, ENSG00000263482, FTHL18P, SLC46A2, RNA5SP200, AREG, ENSG00000213724, AC105105.4, LINC01117, LOC124901990, MEAK7, LOC100419572, ENSG00000261611, LOC105376314, ENSG00000267324, ENSG00000256720, BARX1-DT, MTPAP, POLR2J3-UPK3BL2,
DNAH10, MCEE, SNX11, LOC100419447, GALNT10, RPL21P57, BNIP1, ENSG00000279429, ENSG00000108958, RPL31P36, MAPKBP1, BAZ2A, CLVS1, MIR766, OGFOD3, ODF2L, ENSG00000253228, C5orf24, ABCB5, RNU6-390P, HMGN1P12, MIR184, LOC105370993, RPL31, CHPT1,
SCAMP3, LAMTOR5-AS1, ACTN4P1, ELAPOR1, NDUFAB1P1, FAM78A, URI1, ABRACL, LMBRD2, MCFD2-AS1, PCYT1A, ADH5P3, LRIG2, ENSG00000279128, MIR5683, AP001266.2, NIPAL3, ATP6V1G1P4, AC026471.4, ATP6V1B2, TNN, RNA5SP85, ACSM5, KRT18P37, AL603910.1,
G6PC3, RAD50, TENM3, DIPK1B, NRBP2, KALRN, ZNF37BP, OXA1L-DT, PUS7L, RASSF5, GREB1L, C11orf24, NUF2, PLEK, VPS41, THRAP3P1, G2E3, TBL1XR1, FANCM, BLM, ATP5PBP1, DVL3, AC018648.1, ZBTB12, NOL9,
AC007389.5, ZACN, EPHB6, LZTS3, ENSG00000258539, ENSG00000182230, CXorf49C, TPR, RAB37, GRINA, KRT76, RPS3AP46, ENSG00000250522, AL132640.3, PDE8B, LSMEM1, SNORA13, ENSG00000243024, SEC61G, UBE2W, NKX6-1, MYL9, TMBIM1, ENSG00000224400, PLXNA4,
ENSG00000254610, SLC46A1, GHRLOS, LINC02111, ENSG00000130703, RNU6-341P, KIAA1143, LMAN1L, FAM178B, ENSG00000267220, ENSG00000174840, RUFY4, SEMA6A-AS1, ENSG00000236583, EARS2, GALNT6, PDZK1IP1, NFX1, SLC52A1, ENSG00000213332, MRPL1, UTP15, AL135818.2, TMEM164, DEFA7P,
PLA2G1B, PCP4, TACC1, RFX7, TTLL9, POGLUT1, RUNDC3B, C22orf31, EEF1AKMT2, CSDE1, RANBP2, API5, RHOXF1P2, DUSP21, NAP1L3, KRT20, CYP3A52P, ENSG00000256518, ENSG00000272562, UNC80, MAEA, ENSG00000237494, LINC00996, TOP3B, AC026124.2,
ENSG00000174680, ENSG00000255642, RUSF1-DT, CST2, MAPK9, LINC03146, ENSG00000270412, ENSG00000270977, DHRS3, ENSG00000261080, ENSG00000253570, RARG, MCTP1, RNU105C, TMC4, BTK, WNT5B, SPINT1, ENSG00000230022, SMIM12, SDR16C5, ENSG00000279462, RAB3GAP1, PSME3IP1, AP3S2,
ATP1A4, AL356752.1, RFX4, IGLV4-60, ACP6, H6PD, ENSG00000230046, HOXA13, ACTA2, ENSG00000241462, ENSG00000259099, RND2, ENSG00000251593, MTMR4, TJP1, ENSG00000234811, LINC02381, VPS51P13, HNRNPC, PROCR, ENSG00000258010, CFB, LINC00881, C8orf48, APAF1,
UBASH3A, ENSG00000261072, RUFY1, MSL3, LOC105379030, ENSG00000281873, CD82-AS1, LYPD4, RNU7-164P, LYPLA2, ENSG00000267352, LMO7, ENSG00000256790, CPSF7, KSR1, SMPD4, AC023632.5, ENSG00000234108, UBE3C, CSNK2B, TINAGL1, NOL4, AC093281.1, AC022893.2, FGFR2,
ENSG00000259155, ENSG00000227038, TRBV18, LOC124904332, CPLX1, HDAC2, ENSG00000213236, KBTBD4, ENSG00000255919, ENSG00000279340, RPL3P6, IL15, ENSG00000214009, GGCX, RNA5SP339, ENSG00000278987, BNIP3P1, MIR7851, ENSG00000224341, ENSG00000202360, KRT8P17, ENSG00000279347, GUF1, ARHGAP5, ENSG00000227004,
RDM1P5, RPS27AP12, FBXO36, LRGUK, ENSG00000215184, PCCA, AC027801.4, PIK3IP1, KIF6, AC066613.1, SEMA3D, ENSG00000215317, AL137024.1, GXYLT2, ENSG00000270614, FBXL22, RPS3A, SEC14L1, FANCB, ENSG00000255122, USP39, CNOT9, SLC35D2, HORMAD1, FILIP1,
AC008686.1, URB2, ENSG00000224751, RPL10L, ST6GALNAC2, PURPL, ENSG00000225839, NDUFAF1, RPL21P90, ENSG00000279686, COL17A1, LINC01668, FLVCR1, RNU6-686P, RTN4, ATOSB, ENSG00000179038, EFNA3, NBPF17P, NKRF, TNNT3, IFITM3, WDR26, ENSG00000238008, XYLT1,
PRMT2, ADAM22, BRMS1, LOC105375844, KRT18P44, ENSG00000224080, PPP1R37, ENSG00000279023, RNU6-126P, VPS9D1, AC022960.2, MIR3667HG, YAP1P1, KRT73, SDR42E1P5, ENSG00000278237, NR5A2, TRAK2, DDX54, AL356488.2, SLC17A3, H2AC6, ZNF511-PRAP1, TTC36-AS1, ENSG00000259319,
STIM1, GTF3C2, LRP4, CCDC194, FMOD, AC006967.2, TMEM52B, DELE1, GFI1B, HMOX1, FAM221A, ATP8B1-AS1, LINC00958, ITCH, SLC35C1, ZPLD2P, ENSG00000225259, TMEM229B, RNA5SP434, PKP4, LINC01298, ENSG00000244556, IPO8, MPHOSPH9, TXNL4B,
LOC124906685, LOC101928525, ZEB2, GDPD2, SSBP3-AS1, ATP6V1G1, CXCL2, EXT2, DAAM2-AS1, VAMP8, H2AC14, RRM1, TMEM132E-DT, PHACTR3, DRD2, COX5B, TMEM65, CLDN18, PPP3R1, SRGAP2, AC073508.3, BISPR, SULT6B1, RNA5SP24, FOXD4L5,
KCNH7, OR7M1P, H1-6, AGBL1, AC100791.1, CCT2, SLC41A2, HECTD4, RN7SL211P, USP36, DDX21, AC010542.4, LOC100289230, AP005131.7, RNA5SP260, XKRX, RGMB, MGST3, TGM5, SLC39A14, MTHFD2P3, ZNF716, ENSG00000226557, ENSG00000279796, SCARNA16,
ANKK1, PLCD4, ENSG00000229324, ATP10D, TM9SF2, LINC00933, ENSG00000223436, ENSG00000235861, DHFR2, UBE4B, ENSG00000224412, NR1H3, NXF1, ENSG00000235036, CLDN10-AS1, LOXL3, ENSG00000213126, SRCIN1, ENSG00000279992, ENSG00000227946, NCR3LG1, SYNGAP1, EPHB2, ADA2, HIF1AN,
LOC105373418, JADE1, ENSG00000269516, PPM1M, GOLGA1, COL4A2, ANGPT2, RNU6-866P, ACTP1, PGC, LINC02684, ENSG00000255074, TUFT1, LINC03013, ENSG00000262681, ENSG00000225832, BOLA2P3, ENSG00000263326, AC103952.1, NPAP1P4, PJA2, CAPN9-AS1, SYP-AS1, SLC12A1, EFR3A,
RHOC, LOC101929268, SCARNA20, ENSG00000231072, ARHGEF26-AS1, LDLRAD3, AL078581.4, AL035045.1, NYAP1, AL662844.3, C4orf51, FBXO11, RN7SL606P, AC013451.2, PSRC1, RC3H2, ENSG00000223488, PPP1R15B, ENSG00000249312, LIMS1, ENSG00000217769, ENSG00000276494, CEACAM21, POLE4P1, GAR1,
LAMB3, ENSG00000228238, ENSG00000218418, CEP120, IL17RA, SLC5A2, MMP2, CERT1, ENSG00000270402, CD8A, PKP2, LCAT, MRPL32, LOC105374971, SLFN11, AC010894.3, ENSG00000254100, POLR3DP1, ZNF534, RASSF6, LINC01518, GOLM2, AK9, PIWIL1, LMBR1L,
FNBP1L, MIR760, TDP2, SMC1A, CUEDC2, DZIP3, LOC93429, EVL, LRIG3, ABCF3, ATF7-NPFF, ATP4A, TXN, BLTP3A, ENSG00000280359, TCF4-AS1, MIR3928, ENSG00000238108, MACIR, LOXHD1, ZC3H11A, SELENOT, MBLAC2, MICA, CAMSAP1,
ENSG00000255508, PAPOLB, SLC12A6, CCT5, UAP1, CFTR, EXOSC8, ENSG00000232947, ENSG00000253981, RNF111, RRP15, AL096869.3, AGPS, AC020658.5, AC040170.1, LOC124900419, LOC105374308, EPC1, RNU6-696P, PPP1R1AP1, ARHGAP18, NR2F1, ENSG00000218180, AC011473.1, MMS19,
ENSG00000177822, SPEF1, ZFAND4, SLC9A1, COA1, AC106028.2, FCRL1, DOCK8, RCAN1, COPZ1, KIF15, CST8, CBX7, CAPN8, ZSCAN21, FST, HSPA2, ZNF432, ENSG00000279407, ENSG00000265916, PRKAG1, CSMD3, CASC9, ST3GAL3, ENSG00000277553,
SOX13, ENSG00000250293, RGR, AC007686.2, AL359081.1, SUV39H1, TASP1, SNORA48, SGMS2, LGALS13, SLC24A1, RASSF3, FAM151AP1, HERC5, MIR122HG, SNIP1, HAX1, TGIF1, LINC01778, ENSG00000229386, CELF1, AC011500.3, ENSG00000188460, PSCA, WSCD2,
TRAJ23, SCRN3, KRT18P21, CDC25A, ENSG00000251537, AL050403.2, OR4B2P, ENSG00000276105, ENSG00000279469, TFPI2, DDX42, LOC388282, RNF212-DT, PGBD5, ANKS6, BTBD7P2, TMEM191A, PHF5A, ENSG00000227072, ZNF597, ENSG00000218283, AC009852.1, METRN, ENSG00000258038, MINDY4B,
PNP, TPM3, NELL2, AC016556.1, GOLGA6L9, SNAP91, ENSG00000250039, HM13, LOC100132172, MCOLN3, LINC01613, LINC03014, LOC105374989, TFCP2L1, CDKAL1, LOC101928782, ANKMY2, PUM1, ENSG00000229259, IGBP1, ENSG00000213355, BCAT2, ALDH1A3, RCAN2, AC005841.1,
KRT18P26, LOC112267969, RNU6-254P, LINC02734, TRIP10, ENSG00000272459, GMPSP1, NLRP11, ENSG00000213076, FKBP4P6, TGILR, APH1B, SETD1A, BSDC1, AP001781.1, ENSG00000243304, ENSG00000228860, CCDC144NL, TLN2-AS2, TGFB3, EPPK1, RPS14, TAF11, ENSG00000272710, MIR1273C,
CEP20, ENSG00000203414, ENSG00000241721, WDR83, PODNL1, LINC01398, ENSG00000226427, LOC124900824, RN7SL692P, ENSG00000242613, CYB5D1, CDC20P1, ENSG00000235060, ENSG00000233691, MIRLET7E, ENSG00000233396, MIR6781, FKBP8, ENSG00000231884, ATG7, AC135048.3, NCAM1-AS2, DEFA6, PIN1P1, CST13P,
SUMO2P19, ENSG00000214815, IPO9-AS1, KCTD21-AS1, AC131934.1, SUSD6, ENSG00000232908, ZNF444, ENSG00000279755, TBC1D9, C8orf44, MIR6888, VPS51P4, KIF13B, RN7SKP39, ENSG00000227398, ZNF383, RNU6-955P, KIF20A, EPC2, RNU6-925P, ENSG00000235955, FAM230E, ENSG00000273571, RPS23,
ENSG00000255045, LOC124902629, C16orf95, IGHV1OR15-9, WDR73, AHSA2P, BABAM2-AS2, MACROD2-AS1, IP6K2, SDF2, ZSCAN26, RN7SL149P, OLFM3, ENSG00000232437, LINC01730, ENSG00000255422, THAP6, CYP1A1, AL121894.2, ANKRD52, ECSCR, TP53BP1, TRGV2, LRRC75A, STAT4,
LOC102723413, PMPCA, ENSG00000223476, PRCC, CC2D2A, SNORA22B, MRTO4, ENSG00000257488, TET3, IGLV3-9, KCNA5, HOXC6, RNU6-1198P, EIF4E, CEP112, SMIM22, JAK3, REV1, MIX23, LINC02245, ENSG00000241318, SNORA55, ENSG00000259569, ENSG00000254182, TAX1BP1-AS1,
MIR6072, ADAM30, ENSG00000258033, AC083906.3, ENSG00000278883, CHST3, GRB10, ENSG00000270623, MIR3180-5, FMN2, ATF7IP2, ENSG00000258125, AC121338.2, GDF5, ENSG00000253889, TXNDC11, LRRC46, LRP3, RNF41, LOC124904522, HSP90AB1, EDDM13, NDFIP2, ENSG00000223503, ENSG00000245750,
SH3PXD2B, MIR3163, OLFML3, VPS35, AL034548.1, TARBP1, FANCG, NLRP14, FGF14-IT1, CELF5, MICAL2, RPN2, AC062004.1, AC004672.2, ENSG00000267404, DBX1, HRK, DCTN4, MARCHF2, IL17RD, SESN1, RPS2P29, CD27, AL162430.2, RETREG1,
PRKCH, CERS2, TRAF1, LINC02639, MAN1A1, STK38L, EPS8L1, ENSG00000265421, IFT52, NICN1, ZKSCAN1, PEX39, LINC01686, ENSG00000258253, VWA3A, ENSG00000228262, PTK6, VPS51, CDC50A, TSLIG1, CLDN6, CLPTM1L, CSNK1A1, BRICD5, MAOA,
NENFP3, ENSG00000238045, LCDR, EMCN, RNASE8, RN7SKP94, ZC3H11C, ENSG00000177776, NT5DC3, DOCK4, GBA1, TPST2P1, ZNF273, ENSG00000235656, TMEM243, ALDH1A2, PHC1, MICAL1, ENSG00000232486, LBX2, ENSG00000234569, ENSG00000256725, SNORA11F, HAMP, AL133396.2,
PRDM7, ENSG00000225387, RN7SL623P, ENSG00000257078, PGCKA1, RDM1, AC007223.1, SKIC2, AL138995.1, ENSG00000201308, HSF1, C2, GNLY, CSK, MIR4266, ENSG00000251032, STK24, AC005920.4, PHETA1, ZNF875, MITF, ENSG00000228283, FLOT2, ENSG00000237592, DDIT3,
AC087521.1, CYTL1, APEX2, OCSTAMP, CPED1, LUC7L, ZNF320, KANSL3, ENSG00000215586, ENSG00000251467, GIMAP7, SDR42E1, RNU6-520P, ENSG00000235101, ENSG00000249006, LINC00467, TPT1, CNDP1, SP4, CAST, MALRD1, CCNG1, CACNA2D1, ENSG00000230418, BCL6,
CR1L, CDC27, HAND2, AC078850.2, CDCA7P1, KRT18P62, LCMT1-AS2, VPS53, ENSG00000244743, CDKL3, ENSG00000229413, PTPN11, ENSG00000254555, SF3B2, ENSG00000274832, ENSG00000229738, QRICH1, MARK4, ENSG00000249490, AAAS, P4HTM, AC138932.2, ENSG00000255575, FANK1, ENSG00000253954,
CENPE, SYCE1L, LENG8-AS1, MIR6076, TSKS, OPN1LW, STIMATE, AC009145.2, ENSG00000280717, CREB1, SAMM50, AC109460.1, PTPN2, MLC1, SPTB, ENSG00000253079, VN1R83P, AC009118.2, SMARCA2, NR2F2-AS1, ENSG00000237861, RACGAP1, ENSG00000281269, NFIB, MRPS35,
ATG5, CMIP, ENSG00000249330, ENSG00000250771, ENSG00000279361, SNAPC5P1, DUTP4, ENSG00000225681, SLC44A3, MAPT, TRUB1, RDH8, ENSG00000234568, LAIR1, HIGD2B, CRLF3, AC099066.1, VSIG10, ENSG00000232090, TTLL6, CRIP2, ENSG00000249743, PHB1P9, MVP, HAUS1,
ERCC3, LINC02281, MRPS2, ENSG00000267147, ENSG00000263300, ENSG00000225871, AC016590.1, SAT2, ADAM28, RNA5SP481, METTL21A, AL357078.2, PRAME, SNX10, ENSG00000251439, ENSG00000256852, ENSG00000278332, C5orf47, DES, ACTR3BP2, RN7SL587P, LRRTM3, MIR3622B, VDR, TNFAIP3,
ZNF575, ENSG00000280319, SLC25A5, SLC25A12, ENSG00000235449, ENSG00000258605, ENSG00000283485, CBY1, KRTAP3-4P, ZMYM1, CYP27A1, SYS1, LRP11-AS1, PDE4D, TMEM198, BIRC6-AS2, PROX1-AS1, LRRC8C-DT, DFFBP1, H2BC8, MAP7D1, FGFR1OP2, SCRIB, MTFR1, PPIG,
SETDB1, AC025283.2, IGSF22, RPS2P23, LCA5L, ENSG00000253590, ENSG00000176882, MTCH2, ENSG00000271644, COQ3, SNORA78, ENSG00000226781, AKAP7, SULT1C4, MAPRE3-AS1, OSBP2, CECR3, HOXA3, AC124276.1, ANTXRL, LOC100420899, MALAT1, SNX25, FRG1, VIRMA,
ADPRS, OSBPL10, ARL2BPP10, LPP, PATZ1, ENSG00000257989, NDUFB4, TBX5, YWHAQP5, TTC23L, KNOP1, DAO, LMNA, TTF2, ENSG00000269800, ENSG00000251548, YY1AP1, ORC2, MAN2A2, SMAD4, RARRES1, ENSG00000271086, XPOT, ENSG00000226580, CLDN14,
ADGRL3, USP3, GPN3, RWDD4, KIAA1586, SLA2, ENSG00000230952, CD81, RPS2P36, GNAS, RXRG, LAMC3, AC112907.3, ENSG00000227110, PRDM15, LOC105377603, ENSG00000280419, LHX4, AC091152.2, FRMD4A, ENSG00000224078, MAP3K7CL, MRPL22, LSR, ZNF814,
ENSG00000225727, OSBPL3, ENSG00000213149, NHERF1, LINC02377, RAD52, AC004160.1, STX18, SAP30BP, FXN, AHCYL1, PABPC1L, CELF4, TMEM191C, NGF-AS1, ENSG00000226160, SNRNP35, IFT20, IGLV5-37, ENSG00000182109, FYRD1, DSCAM, ALG8, SLC1A5, MIR1260B,
ENSG00000274730, IGFBP3, HSD11B1L, TSPAN31, SPATA8-AS1, ENSG00000228755, SMIM30, ENSG00000229435, SERPINB1, H3C5P, AP004609.1, ENSG00000196301, ENSG00000228695, BHMT, SPSB4, ENSG00000220745, TOMM34, ARHGAP21, ENSG00000219507, AC008750.5, SLC26A10P, RPL13P7, LINC01780, WDR97, FAM89A,
ENSG00000267063, MTND4P6, NTF4, ENSG00000258445, LOC101930276, TRIM37, RN7SL68P, ENSG00000269646, ENSG00000228055, L3MBTL1, SMIM10, EI24P6, CLPS, RNU6-647P, SHBG, AL929472.3, SH3TC2, ENSG00000233974, LINC01011, CIDECP1, SPRING1, AC008764.2, RN7SL843P, ZNF781, SON,
RNU1-7P, ENSG00000237379, ENSG00000273704, SMAD1-AS2, LOC124900406, STAT1, AC106886.3, AL353651.1, AC245100.6, ENSG00000271071, PPARGC1B, MAST2, TRBV24-1, CACNA2D4, OIP5-AS1, ACOX3, ENSG00000270434, FBXW9, NPC1, ENSG00000267733, UBXN11, ANAPC1P5, CASTOR3P, ENSG00000249849, AC063944.3,
PXDNL, CCDC144A, RFC5, ENSG00000237453, IQCK-AS1, P3H2-AS1, PVR, ENSG00000234337, ENSG00000249773, KDM5A, AL049836.2, RCN1, DPH3P2, CCDC81, ZSCAN5A-AS1, MLEC, ENSG00000254042, IGLJ4, AL445222.1, TRIM6, CIAO2A, UTP4, ADAM12, SLC75A1, KRT23,
PEX19, ENSG00000213383, VPS29, TCP1P2, FBLN7, ENSG00000279872, ACVR1B, AC074050.2, ENSG00000270492, SLC39A4, MIR130AHG, ENSG00000280079, AC004895.1, TMEM167B-DT, YTHDF3, RBFOX1, AC107294.1, ERN2, SPEN, RN7SL496P, ENSG00000254779, ENSG00000275915, HOXA9, G3BP2, PPFIBP1,
RPL7P3, CAPZB, RGS8, ZBTB37, AF131215.2, PTPN18, ENSG00000256837, ENSG00000185182, ENSG00000213430, CD46, MIR4713HG, FAM217A, ENSG00000214975, TMEM185A, CLEC4G, RAB6A, TP53I11, RAD21, AC096920.1, BRAFP1, FAM47C, DNASE1L3, GPX3, ENSG00000270084, IKZF4,
DUOX1, SERPINB2, AC245140.1, ENSG00000232830, SPOCK1, LOC101927259, CPEB2, ENSG00000251101, PDLIM7, OLFM2, YWHAZ, HSD11B2, RPS13P7, PEAK1, ENSG00000275944, ENSG00000238061, CDC6, ENSG00000251495, LINC00667, CEACAM1, ENSG00000237828, ENSG00000241738, ACTG2, MIR3692, AC068389.2,
IQUB, UBE2CP2, FLCN, ZNF451, PNPLA6, RNU6ATAC29P, RN7SKP76, GATB, MTUS1, ZNF446, RPS24P12, ARC, PAX8-AS1, MORF4L1, ENSG00000251661, AC110921.1, DNAJA3, LOC124900178, MCF2L2P1, SCGB1D1, CYP21A2, CIBAR1P2, ITGA1, SFXN2, ENSG00000253180,
WTAPP1, LOC124900410, C2orf48, ENSG00000248121, RPL34P20, HOXA5, ZFAND1, PLA2G10P1, RTN4RL1, ENSG00000233656, ENSG00000261723, AC092119.2, SMG6, ACTR6, ENSG00000248283, NEMP1, ENSG00000239445, PROSER3, NF1P5, LILRB4, KCNQ4, AC091849.2, ENSG00000267662, ENSG00000272980, RNU6-877P,
HSDL1, ENSG00000230457, MFSD1, ENSG00000253047, FTLP13, MIR199B, BCL2L2, SNORA10B, Telomerase-vert, TTI2, SSH2, ENSG00000229167, PASD1, STK36, FBLN1, ENSG00000241907, SORBS2, AZGP1P1, RPL23, TAFA4, TASOR2, RNU6-975P, ENSG00000255444, CENPS-CORT, ETV3,
ENSG00000230690, GOT2P7, DNAAF19, RASGRP3, GMPPA, TFEB, CHD4, SHARPIN, GPR107, ENSG00000276302, ACTR3B, RPL18AP3, VTCN1, KRT8P43, ENSG00000263366, ENSG00000236643, CRIM1, YPEL1, RAPGEFL1, RWDD3, PSG10P, ENSG00000235115, SKIL, SDHA, ENSG00000239899,
ENSG00000277583, DYNC2H1, ENSG00000282718, ODR4, PCBP2, RN7SL624P, SLC44A2, INTS11, GLUD1P2, TUBB3P1, ENSG00000262560, EMC4, CAPN5, WNT7A, ENSG00000273088, RNU6-698P, DNAAF9, MMP19, TEX56P, RNU7-157P, OASL2P, AK3P7, SLC36A2, ZGRF1, ATP13A3,
LINC02587, GABRG3, AL390866.1, LRRIQ1, CXorf65, MAGT1, RNASE1, SLC7A2, LGALS8, RAB13, MIR409, MCMDC2, MRNIP, QSOX1, RPL26P30, SLC27A2, SH3D19, ENSG00000270433, DUBR, KLHL24, SCLT1, FAM186B, ENSG00000155070, SEMA4A, ENSG00000271063,
ENSG00000257221, SEPTIN9-DT, NR1I3, ENSG00000256030, RBM45, ENSG00000278969

Factor: WT1 (WT1 transcription factor)
